# acquired angioedema

Organism: Homo sapiens
Source: Alliance of Genome Resources disease annotations
Evidence codes: IAGP association of genotype and phenotype; IEP expression pattern

An angioedema that is characterized by an acquired deficiency of (C1-INH) caused by either consumption or inactivation.

Associated genes (4):
- F12 (coagulation factor XII): marker, IEP PMID:9129025
- F2 (coagulation factor II, thrombin): marker, IEP PMID:9129025
- F7 (coagulation factor VII): marker, IEP PMID:9129025
- XPNPEP2 (X-prolyl aminopeptidase 2): implicated, IAGP

Identifier: DOID:0080941
Synonyms: AEACEI; angioedema induced by ACE inhibitors
Parent terms: is a angioedema
